Gene set: PMC7135251 F4
Species: Homo sapiens
Database: Enrichr library PFOCR Pathways 2023
Study: PMC7135251
Set type: genes read from a pathway figure of a published paper
Resource: https://pfocr.wikipathways.org/

Genes (41):
ANAPC10 TRAF6 HDAC1 APP DNAJC2 SMAD7 PSMC3 LPP UBE2E3 ELL UBE2W PITX2 PSMA7 SMAD6 NODAL PPAT GRB2 FOXH1 USP47 SMURF2 UBE2H BCL2 UCHL1 HSPA5 IRF7
CDC42 JUN TLX2 STUB1 PSMC4 VDR GSC USP14 USP15 SKI RUNX2 TFE3 SKP2 RUNX3 UNK SMAD4
